Organism: Gallus gallus
Source: Gene Ontology annotations
Aspect: biological process
Evidence codes: IEA electronic annotation

Genes annotated directly (2):
- UCK2 (uridine-cytidine kinase 2): involved in, IEA
- UCK1 (uridine-cytidine kinase 1): involved in, IEA

GO term: CTP salvage
Any process which produces cytidine 5'-triphosphate (CTP) from derivatives of it, without de novo synthesis.
Identifier: GO:0044211
Synonyms: CTP biosynthetic process via salvage pathway; cytidine 5'-triphosphate salvage
Parent terms: is a CTP biosynthetic process; is a pyrimidine ribonucleotide salvage
